PARP10 (Homo sapiens): relations recorded in curated interaction databases

PARP10 interacts with ATG16L1 (BioGRID) [PMID 37689310]; AURKA (BioGRID) [PMID 29515234]; CASP6 (IntAct) [PMID 23305266]; CASP8 (IntAct) [PMID 23305266]; CDK2 (IntAct/BioGRID) [PMID 26496610]; DTX2 (BioGRID) [PMID 36197986]; FBXO7 (IntAct/BioGRID) [PMID 26496610]; GAK (IntAct/BioGRID) [PMID 26496610]; GSK3A (BioGRID) [PMID 29515234]; GSK3B (BioGRID) [PMID 29515234]; H2AC20 (BioGRID) [PMID 15674325]; H2BC21 (BioGRID) [PMID 15674325]; H3-3A (BIND/HPRD) [PMID 15674325]; H3-3B (BIND/HPRD) [PMID 15674325]; H3C1 (BioGRID) [PMID 15674325]; H3C10 (BioGRID) [PMID 15674325]; H3C11 (BioGRID) [PMID 15674325]; H3C12 (BioGRID) [PMID 15674325]; H3C2 (BioGRID) [PMID 15674325]; H3C3 (BioGRID) [PMID 15674325]; H3C4 (BioGRID) [PMID 15674325]; H3C6 (BioGRID) [PMID 15674325]; H3C7 (BioGRID) [PMID 15674325]; H3C8 (BioGRID) [PMID 15674325]; H4C1 (BIND/BioGRID) [PMID 15674325].
PARP10 interacts with H4C11 (BIND/BioGRID) [PMID 15674325]; H4C12 (BIND/BioGRID) [PMID 15674325]; H4C13 (BIND/BioGRID) [PMID 15674325]; H4C14 (BIND/BioGRID) [PMID 15674325]; H4C15 (BIND/BioGRID) [PMID 15674325]; H4C16 (BIND/BioGRID) [PMID 15674325]; H4C2 (BIND/BioGRID) [PMID 15674325]; H4C3 (BIND/BioGRID) [PMID 15674325]; H4C4 (BIND/BioGRID) [PMID 15674325]; H4C5 (BIND/BioGRID) [PMID 15674325]; H4C6 (BIND/BioGRID) [PMID 15674325]; H4C8 (BIND/BioGRID) [PMID 15674325]; H4C9 (BIND/BioGRID) [PMID 15674325]; HNRNPL (BioGRID) [PMID 28611215]; HSPA1A (BioGRID) [PMID 32687490]; HSPA1B (BioGRID) [PMID 32687490]; HSPA7 (BioGRID) [PMID 32687490]; HSPA8 (BioGRID) [PMID 32687490]; IKBKG (BioGRID) [PMID 23575687, 32060423]; MACROD2 (IntAct) [PMID 32511412, 33158944]; MYC (BIND/BioGRID/HPRD) [PMID 15674325, 22992334]; OARD1 (IntAct) [PMID 23481255]; PARP14 (BioGRID) [PMID 23473667]; PCNA (BioGRID) [PMID 24695737]; PLK1 (BioGRID) [PMID 32060423].
PARP10 interacts with PRSS55 (BioGRID) [PMID 26496610]; RAN (BioGRID) [PMID 23473667]; RASSF8 (IntAct/BioGRID) [PMID 26496610]; RNF114 (BioGRID) [PMID 29515234]; SQSTM1 (BioGRID) [PMID 22992334]; STUB1 (BioGRID) [PMID 29515234]; TRIM67 (BioGRID) [PMID 36215168]; UBC (BioGRID) [PMID 23575687, 24695737].